Organism: Mus musculus
Source: Enrichr library MGI Mammalian Phenotype Level 4 2024
Set type: genes associated with a phenotype
Resource: http://www.informatics.jax.org/

Genes (200):
Abcb4, Abcc4, Acer1, Actn4, Adam17, Adcyap1, ADH1A, Ahr, Aire, Akr1b1, Aloxe3, Anxa1, Apln, Aprt, Aqp2, Asah1, Atp2b1, Atp7a, Atxn7, Bag3, Bcr, Bcs1l, Bdnf, Bicd2, Bmal1,
Btd, Cav1, Ccdc3, Ccdc88a, Ccdc88c, Ccr2, Cdkn2c, Cers1, Cetn2, Cftr, Chchd10, Chd2, Chordc1, Chrm3, Cldn1, Cntn1, Col19a1, Col5a3, Coq9, Ctsc, Ctsf, Cyld, CYP4F22, Dgat2, Dguok,
Dmbx1, Dnajc5, Dsg3, Dusp1, Eef1a2, Egfr, Egr2, Elovl4, Eng, Enpp1, Ereg, Fah, Fgl2, Fndc4, Foxf1, Foxp3, Fshr, Fzd4, Gabra1, Galc, Gan, Gcdh, Gnai2, Golm1, Gstz1,
GULOP, Hamp, Hat1, Hexa, Hexb, Hip1, Hoxc13, Hprt1, Hpse2, Hrc, Htt, Id2, Id4, Ighmbp2, Ikbke, Il18bp, Il1r1, Il2rb, Il4ra, Irs2, Jhy, Kcnj8, Kcnq1ot1, Kitl, Krt1,
Lepr, Lmna, Lrfn2, Ltb, Matr3, Mchr1, Mdga2, Mecom, Mecp2, Mex3a, Mlxipl, Mmp7, Mmut, Psap, Naglu, Nav2, Ndufs6, Nfe2l2, Nfix, Nfkb2, Npc1, Npc2, Cnp, Nr3c2, Nras,
Nrg1, Otc, Park7, Pdss2, Pdyn, Pfdn1, Pglyrp1, Pglyrp2, Pglyrp3, Pglyrp4, Pi4k2a, Pik3cb, Pik3cg, Pkp1, Pla2g6, Plg, Pnpla7, Polg, Pou4f3, Prf1, Pkd1, Prx, Ptgs2, Pura, Pycr2,
Rab27a, Rbm38, Rgn, Rhbdf1, Rigi, Rnd3, Rorc, Rrm2b, Scgb1a1, Scn1a, Scn2a, Scnn1g, Sdr9c7, Sele, Selp, Serpine1, Sftpc, Sftpd, Sharpin, Slc12a1, Slc4a1, Slc6a19, Slc7a7, Stx11, Tardbp,
Tcirg1, Tet2, THUMPD3-AS1, Timp1, Tlr2, Tnfaip8l2, Tnn, Tor1a, Tpmt, Trhr, Trim37, Trp53, Trpv5, Tslp, Tubb4a, Twsg1, Uchl1, Umod, Vdr, Wasf1, Wdr81, Wfs1, Zfp106, Zfp750, Zmpste24

Gene set: Weight Loss MP:0001263
